cholate 7-alpha-dehydrogenase (NAD+) activity
Xenopus tropicalis, Gene Ontology annotations

Catalysis of the reaction: cholate + NAD+ = -3alpha,12-alpha-dihydroxy-7-oxo--5beta-cholanate + H+ + NADH.

Identifier: GO:0008709
Parent terms: is a steroid dehydrogenase activity, acting on the CH-OH group of donors, NAD or NADP as acceptor
Aspect: molecular function
Evidence codes: IEA electronic annotation

Genes annotated directly (1):
- hsd17b10 (hydroxysteroid (17-beta) dehydrogenase 10): enables, IEA
